# MDAMB231 BREAST TenPx27

Organism: Homo sapiens
Source: Enrichr library CCLE Proteomics 2020
Set type: proteins with high abundance in a cell line or tissue by mass spectrometry
Resource: https://portals.broadinstitute.org/ccle

Genes (607):
ABCA1, ABCA2, ABHD12, ABHD16A, ABI3BP, ABLIM3, ABTB1, ACOT9, ACSS2, ACTN1, ADAM8, ADGRF5, ADIPOR2, AFAP1, AFAP1L2, AGPAT1, AHR, AJUBA, AKAP10, ALG2, ALG9, ALPK1, ANKRD18B, ANKS6, ANO10,
ANXA2, ANXA3, ANXA8, AP2B1, APBB2, APOB, AQP1, ARAF, ARCN1, ARF4, ARFGAP3, ARHGAP29, ARHGAP5, ARHGEF26, ARHGEF28, ARHGEF3, ARRDC3, ASAP2, ASAP3, ASB1, ATG2A, ATG4D, ATL3, ATP1B1, ATP2B1,
AXL, BAD, BAIAP2L1, BCAR3, BCL2L1, BCL9L, BIN3, BIRC2, BLTP3A, BNIP3, BTBD9, BTN2A1, C19orf33, C1GALT1, C1GALT1C1, C3orf52, C5orf15, CA13, CA9, CAPN2, CAPNS1, CARS1, CASK, CAVIN1, CAVIN2,
CAVIN3, CCDC180, CCDC92, CCN1, CD151, CD2AP, CD44, CD55, CDC42BPA, CDC42BPB, CDC42EP2, CDCP1, CDH24, CDK16, CEMIP, CEP55, CERCAM, CHMP3, CLDND1, CLIC3, CLIC6, CMTR1, CNIH4, COL13A1, COL15A1,
COL8A1, COLGALT1, COPB1, COPG1, COPG2, COPS7A, COXFA4L3, CPNE5, CPOX, CRIM1, CRPPA, CSE1L, CST4, CTDSPL, CTNNAL1, CTSZ, CTTNBP2NL, CUL4B, CUL5, CUL7, CXCL6, CYBB, CYBRD1, CYFIP1, CYP1B1,
CYP2U1, DAAM1, DAB2IP, DAPK2, DBX1, DCAF8L2, DDIT4, DENND10, DENND6A, DERL2, DGUOK, DHRSX, DHX29, DIAPH3, DIP2C, DKK1, DNMBP, DOCK7, DOCK9, DPP9, DRG2, DST, DUSP23, DVL1, DYNC1H1,
ECE1, EDIL3, EEF1A1, EEF1A1P5, EEF1A2, EFCAB7, EHD1, EHD2, EIF2B5, EIF2S2, EIF2S3, EIF3B, EIF3D, EIF4A1, ELMO2, EMP3, ENDOD1, ENPP1, EPG5, EPHA6, EPHX4, EPS8L2, ERRFI1, ESAM, ESYT2,
EVI2A, EVI2B, EVI5, EVI5L, EXOC2, EXOC4, EXOC5, EXOC6B, EXT1, F2RL1, F3, F8, FAM114A1, FAM120A, FAM20C, FAM3C, FAM89B, FBXW5, FBXW8, FCER2, FCHO2, FCHSD1, FHIP2A, FLII, FLNB,
FMN1, FRMD6, FTSJ1, FUNDC1, FUT8, FXR1, FYCO1, GBP1, GBP3, GFPT2, GGT5, GIPC1, GLIPR1, GLO1, GMPR, GNA11, GNA15, GNG12, GOLGA7, GPAT3, GPR158, GPR161, GPRASP1, GSTM1, GSTM2,
GSTM3, GSTZ1, GTPBP2, H3C15, HECTD1, HEG1, HGS, HIP1R, HIVEP3, HK2, HLA-A, HLA-DRB5, HRAS, HSD17B11, HUWE1, HYI, IFIT1, IFIT2, IFIT3, IFIT5, IGDCC4, IKBKE, IL15RA, IL6ST, INF2,
IQGAP1, IQGAP3, IRS1, ITGA3, ITGB4, ITPR3, KATNAL2, KCTD14, KCTD3, KIAA0753, KIAA1671, KIF1C, KIF3B, KIF3C, KIFAP3, KIFBP, KLC3, KLHL24, KLHL5, KPNB1, LAPTM4A, LASP1, LDHA, LDLRAP1, LEMD2,
LMF1, LMTK3, LOX, LOXL4, LPIN3, LRP12, LRRC53, LRRC8A, LTBR, MADD, MAGEB4, MAML2, MAP1LC3B2, MAP2K3, MAP4K3, MAPK13, MAPK14, MAPK9, MAPKAP1, MAPKAPK5, MAPRE3, MATN2, MBNL2, MBOAT7, MBP,
MEA1, MEAK7, MFSD6, MICAL2, MID1, MKNK2, MLPH, MMS19, MOB4, MORC4, MRPS15, MTCL1, MTCL2, MTMR12, MTMR7, MTSS2, MUC1, MVB12A, MYH1, MYH11, MYH9, MYO1B, MYO1C, MYO6, MYOF,
NAA25, NADK, NAGS, NAV3, NCKAP1, NHERF2, NIBAN2, NISCH, NLRP2, NMT1, NMT2, NNMT, NR1H2, NR3C1, NRP1, NT5C2, NUB1, NUDCD1, NUS1, NXN, OARD1, OCRL, OGFRL1, OPHN1, OPTN,
OSBP, OSBPL3, OSCP1, OSMR, PACS1, PAFAH1B1, PAK4, PANK3, PARVA, PAWR, PC, PCDHGB7, PCSK9, PDCD6IP, PDLIM7, PER2, PFKP, PGK2, PGM1, PHF1, PHLDB2, PHYHD1, PICALM, PIK3C2A, PIK3R3,
PIP, PITPNM3, PKN2, PLCH1, PLP2, PLPP2, PLXNA1, PLXNA3, PNPLA4, PNPLA6, POFUT2, PORCN, PPP1CA, PPP1R15A, PPP1R3F, PPP2R3A, PPP2R5D, PPP4R1, PRAG1, PREX2, PRSS2, PRSS23, PRSS3, PRXL2C, PSMB1,
PSMD11, PSMD12, PSMD2, PSMD3, PSMD6, PSME4, PTDSS2, PTGES, PTGR1, PTK2, PTPN1, PTPN14, PTPN23, PTPRG, PTS, PTTG1IP, PXDC1, PYROXD2, R3HDM4, RAB11FIP2, RAB11FIP5, RAB14, RAB1C, RAI14, RAPGEF2,
RAPH1, RASA1, RASAL2, RASSF7, REEP3, REEP4, RETREG3, RHBDF2, RHEB, RIC8A, RIC8B, RICTOR, RILP, RIOK3, RIPK3, RND3, RNF121, RNF123, RNF26, ROR1, RPL19, RPL32, RPL34, RPL35A, RPS6KA4,
RPS6KA6, RRAS, RRAS2, RTL8C, RUFY1, RUFY2, RUSC2, RYK, S100A10, S100A3, S100A5, SAA2, SACK1G, SAMD8, SAMD9L, SAV1, SBDS, SBF2, SCAMP4, SCMH1, SEC24B, SELENOI, SERPINB9, SEZ6L, SEZ6L2,
SFT2D1, SGMS2, SGPP1, SH2B3, SH2D3A, SH3BP2, SH3BP4, SHC4, SHROOM3, SLC16A3, SLC25A23, SLC2A1, SLC2A4RG, SLC35A5, SLC35B2, SLC35E1, SLC35H1, SLC36A1, SLC37A2, SLC37A3, SLC37A4, SLC39A7, SLC75A1, SLC9A7, SLC9A8,
SLK, SMAD5, SMAGP, SMIM13, SMIM7, SMOX, SMS, SMURF2, SMYD2, SMYD5, SNAP91, SNRNP35, SNX24, SNX7, SNX9, SOAT1, SORCS2, SPANXB1, SPATS2L, SPINK5, SRPK1, SSR3, STAMBPL1, STBD1, STK16,
STK32C, STK38, STXBP2, SUN1, SYDE1, SYNGAP1, SYNJ2, SYTL4, TARS1, TBC1D2, TBC1D22B, TBC1D23, TBC1D32, TBC1D9B, TCP11L2, TDRP, TEAD3, TEDC1, TGFA, TGFB2, TGFBR1, THBD, THBS1, TIMP3, TK2,
TLE1, TLR7, TMCC3, TMEM106C, TMEM115, TMEM185B, TMEM63B, TMUB2, TNFAIP2, TNFRSF10A, TNFSF10, TPRA1, TRAF1, TRAM2, TRIM25, TRIM55, TRIO, TRIP10, TRMT44, TRPC4AP, TSHZ2, TSPAN4, TSR1, TTC12, TTC21B,
TTC38, TUBAL3, TXNIP, UACA, UBA6, UBASH3B, UBE3C, UBR2, UBXN11, UGCG, USO1, USP9X, VAMP4, VAMP8, VAV2, VCL, VPS35, WDFY3, WDR1, WDR11, WDR45, WWC3, XAGE1A, YAP1, ZDHHC17,
ZFP37, ZFYVE28, ZMYM6, ZNF185, ZNF251, ZNF696, ZNFX1
